Organism: Dictyostelium discoideum
Source: Gene Ontology annotations
Aspect: molecular function
Evidence codes: IBA biological aspect of ancestor

Genes annotated directly (1):
- DDB_G0268786 (hypothetical protein): enables, IBA

GO term: glucose sensor activity
Binding to and responding, e.g. by conformational change, to changes in the cellular level of glucose.
Identifier: GO:0141089
Synonyms: glucose sensing activity
Parent terms: is a molecular sensor activity
